Organism: Homo sapiens
Source: Enrichr library DisGeNET
Set type: genes associated with a disease
Resource: https://www.disgenet.org

Genes (11):
- BCL2 (BCL2 apoptosis regulator)
- CDKN1C (cyclin dependent kinase inhibitor 1C)
- ERVW-1 (endogenous retrovirus group W member 1, envelope)
- IGF2 (insulin like growth factor 2)
- MAPK14 (mitogen-activated protein kinase 14)
- PPARG (peroxisome proliferator activated receptor gamma)
- RASSF1 (Ras association domain family member 1)
- TFPI (tissue factor pathway inhibitor)
- TGIF1 (TGFB induced factor homeobox 1)
- THBD (thrombomodulin)
- TNF (tumor necrosis factor)

Gene set: Placental dysfunction
